Organism: Mus musculus
Source: Alliance of Genome Resources disease annotations
Evidence codes: IEA electronic annotation

Associated genes (2):
- Trp53rka (transformation related protein 53 regulating kinase A): implicated via orthology, IEA based on TP53RK (Hsa)
- Trp53rkb (transformation related protein 53 regulating kinase B): implicated via orthology, IEA based on TP53RK (Hsa)

Disease: Galloway-Mowat syndrome 4
A Galloway-Mowat syndrome that has material basis in homozygous or compound heterozygous mutation in the TP53RK gene on chromosome 20q13.
Identifier: DOID:0080246
Synonyms: GAMOS4; TP53RK-RELATED CONDITION
Parent terms: is a autosomal recessive disease; is a Galloway-Mowat syndrome
